Organism: Homo sapiens
Source: CellMarker 2.0
Tissue: Nerve
Condition: normal

Marker genes (4):
- CD33 (CD33 molecule): experiment (PMID 34772439)
- CD14 (CD14 molecule): experiment (PMID 34772439)
- PTPRC (protein tyrosine phosphatase receptor type C): reported as CD45; experiment (PMID 34772439)
- ITGAM (integrin subunit alpha M): experiment (PMID 34772439)

Cell type: Monocyte, Nerve
Cell Ontology: CL:0000576
Papers: Polymorphonuclear myeloid-derived suppressor cells impair the anti-tumor efficacy of GD2.CAR T-cells in patients with neuroblastoma. Journal of hematology & oncology 2021 (PMID 34772439)
